microRNA set: membrane repolarization during action potential (GO:0086011)
Species: Mus musculus
Database: miEAA, GO Annotations indirect mature

microRNAs (15):
mmu-miR-340-5p, mmu-miR-425-5p, mmu-miR-488-3p, mmu-miR-323-3p, mmu-miR-24-3p, mmu-miR-741-3p, mmu-miR-365-3p, mmu-miR-669g, mmu-miR-26a-5p, mmu-miR-1954, mmu-miR-669b-5p, mmu-miR-758-3p, mmu-miR-124-3p, mmu-miR-15a-5p, mmu-miR-33-5p
